dendritic spine development
Sus scrofa, Gene Ontology annotations

The process whose specific outcome is the progression of the dendritic spine over time, from its formation to the mature structure. A dendritic spine is a protrusion from a dendrite and a specialized subcellular compartment involved in synaptic transmission.

Identifier: GO:0060996
Parent terms: is a anatomical structure development; part of dendrite development
Child terms with annotated genes: dendritic spine morphogenesis (8)
Aspect: biological process
Evidence codes: IEA electronic annotation

Genes annotated directly: involved in, IEA (6):
EPHB3 EPHB1 SRGAP2 EPHB2 SLC12A5 CAMK2A

Further genes annotated to more specific terms (6):
- CDC42 (cell division cycle 42)
- CTNND2 (catenin delta 2)
- DOCK10 (dedicator of cytokinesis 10)
- SHANK1 (SH3 and multiple ankyrin repeat domains 1)
- WNT7A (Wnt family member 7A)
- ZNF365 (zinc finger protein 365)
